# Pgr (progesterone receptor)

Organism: Mus musculus
Source: TransmiR v3, ChIP-seq

Level 1: binding at a predicted promoter (183):
mmu-mir-5128, mmu-mir-7671, mmu-mir-7681, mmu-mir-6935, mmu-mir-21c, mmu-mir-99a, mmu-mir-29a, mmu-mir-3075, mmu-mir-342, mmu-mir-6921, mmu-mir-6982, mmu-mir-1904, mmu-mir-12201, mmu-mir-505, mmu-mir-125b-1, mmu-mir-802, mmu-mir-2139, mmu-mir-12192, mmu-mir-7688, mmu-mir-3473c, mmu-mir-3086, mmu-mir-7685, mmu-mir-12191, mmu-mir-5110, mmu-mir-1895,
mmu-mir-1902, mmu-mir-6963, mmu-mir-135b, mmu-mir-5106, mmu-mir-29b-1, mmu-mir-7236, mmu-mir-204, mmu-mir-6406, mmu-mir-3073a, mmu-mir-1936, mmu-mir-3100, mmu-mir-6372, mmu-mir-1b, mmu-mir-670, mmu-mir-3059, mmu-mir-6546, mmu-mir-7028, mmu-mir-12185, mmu-mir-701, mmu-mir-8110, mmu-mir-5615-2, mmu-mir-680-2, mmu-mir-34b, mmu-mir-7027, mmu-mir-6236,
mmu-mir-6973b, mmu-mir-5136, mmu-mir-6950, mmu-mir-1942, mmu-mir-5134, mmu-mir-8105, mmu-mir-3968, mmu-mir-7686, mmu-mir-6346, mmu-mir-688, mmu-mir-6906, mmu-mir-12196, mmu-mir-8111, mmu-mir-7220, mmu-mir-130c, mmu-mir-3971, mmu-mir-27a, mmu-mir-129-2, mmu-mir-23a, mmu-mir-101a, mmu-mir-7088, mmu-mir-592, mmu-mir-12203, mmu-mir-7226, mmu-mir-5103,
mmu-mir-5615-1, mmu-mir-7212, mmu-mir-8107, mmu-mir-1945, mmu-mir-34c, mmu-mir-26a-1, mmu-mir-7687, mmu-mir-3966, mmu-mir-5709, mmu-mir-7022, mmu-mir-6404, mmu-mir-5135, mmu-mir-7666, mmu-mir-12180, mmu-mir-132, mmu-mir-5124b, mmu-mir-5098, mmu-mir-12182, mmu-mir-760, mmu-mir-5112, mmu-mir-694, mmu-mir-6989, mmu-mir-12202, mmu-mir-6922, mmu-mir-24-2,
mmu-mir-6417, mmu-mir-1941, mmu-mir-7240, mmu-mir-8100, mmu-mir-7014, mmu-mir-7235, mmu-mir-7023, mmu-mir-6347, mmu-mir-6965, mmu-mir-2137, mmu-mir-5627, mmu-mir-674, mmu-mir-1970c, mmu-mir-7055, mmu-mir-146b, mmu-mir-7578, mmu-mir-153, mmu-mir-7029, mmu-mir-1933, mmu-mir-7006, mmu-mir-1970b, mmu-mir-6376, mmu-mir-7047, mmu-mir-216a, mmu-mir-8120,
mmu-mir-190b, mmu-mir-5620, mmu-mir-216c, mmu-mir-3058, mmu-mir-542, mmu-mir-1905, mmu-mir-3074-1, mmu-mir-212, mmu-mir-2861, mmu-mir-1962, mmu-mir-7076, mmu-mir-695, mmu-mir-12188, mmu-let-7c-1, mmu-mir-7078, mmu-mir-138-2, mmu-mir-5104b, mmu-mir-3965, mmu-mir-5119, mmu-mir-7680, mmu-mir-5131, mmu-mir-6369, mmu-mir-1946b, mmu-mir-6367, mmu-mir-12197,
mmu-mir-7007, mmu-mir-7012, mmu-mir-1195, mmu-mir-8108, mmu-mir-7053, mmu-mir-217, mmu-mir-6996, mmu-mir-202, mmu-mir-6349, mmu-mir-7005, mmu-mir-3067, mmu-mir-6539, mmu-mir-101c, mmu-mir-12193, mmu-mir-3057, mmu-mir-3089, mmu-mir-497b, mmu-mir-615, mmu-mir-3960, mmu-mir-12194, mmu-mir-7227, mmu-mir-135a-2, mmu-mir-203, mmu-mir-3962, mmu-mir-6414,
mmu-mir-10a, mmu-mir-582, mmu-mir-7004, mmu-mir-3083b, mmu-mir-12186, mmu-mir-711, mmu-mir-1271, mmu-mir-7077

Level 2: binding at a promoter supported by high-throughput data (313):
mmu-mir-6925, mmu-mir-6899, mmu-mir-340, mmu-mir-7052, mmu-mir-125a, mmu-mir-5621, mmu-mir-6938, mmu-mir-7650, mmu-let-7a-2, mmu-mir-6970, mmu-mir-5116, mmu-mir-1934, mmu-mir-7073, mmu-mir-6979, mmu-mir-761, mmu-mir-7674, mmu-mir-29b-2, mmu-mir-7017, mmu-let-7f-1, mmu-mir-1192, mmu-let-7e, mmu-mir-7036b, mmu-mir-7061, mmu-mir-8102, mmu-mir-6400,
mmu-mir-6908, mmu-mir-5125, mmu-mir-219b, mmu-mir-6988, mmu-mir-1957a, mmu-mir-7041, mmu-mir-5104, mmu-mir-697, mmu-mir-19a, mmu-mir-98, mmu-mir-7081, mmu-mir-6911, mmu-mir-148a, mmu-mir-5100, mmu-mir-6952, mmu-mir-7013, mmu-mir-6901, mmu-mir-30c-2, mmu-mir-6541, mmu-mir-1190, mmu-mir-3094, mmu-mir-1930, mmu-mir-3569, mmu-mir-692-1, mmu-mir-5120,
mmu-mir-1982, mmu-mir-7038, mmu-mir-7051, mmu-mir-21a, mmu-mir-7651, mmu-mir-7090, mmu-mir-8115, mmu-mir-7669, mmu-mir-7237, mmu-mir-3103, mmu-mir-706, mmu-mir-3076, mmu-mir-7663, mmu-mir-145a, mmu-let-7a-1, mmu-mir-25, mmu-mir-7074, mmu-mir-7682, mmu-mir-709, mmu-mir-6900, mmu-mir-7024, mmu-mir-7054, mmu-mir-6905, mmu-mir-28a, mmu-mir-199a-2,
mmu-mir-3535, mmu-mir-1898, mmu-mir-8098, mmu-mir-6990, mmu-mir-301a, mmu-mir-3473d, mmu-mir-6904, mmu-mir-7665, mmu-mir-7000, mmu-mir-101b, mmu-mir-6902, mmu-mir-8114, mmu-mir-1894, mmu-mir-6910, mmu-mir-691, mmu-mir-7065, mmu-mir-744, mmu-mir-5624, mmu-mir-19b-1, mmu-mir-199a-1, mmu-mir-6966, mmu-mir-7020, mmu-mir-7034, mmu-mir-143, mmu-mir-1291,
mmu-mir-3473g, mmu-mir-491, mmu-mir-677, mmu-mir-6943, mmu-mir-210, mmu-mir-18a, mmu-mir-331, mmu-mir-214, mmu-mir-7672, mmu-mir-6913, mmu-mir-30a, mmu-mir-3618, mmu-mir-7079, mmu-mir-6968, mmu-mir-6959, mmu-mir-3095, mmu-mir-7675, mmu-mir-7071, mmu-mir-7116, mmu-mir-1960, mmu-mir-7a-1, mmu-mir-425, mmu-mir-5123, mmu-mir-6951, mmu-mir-1967,
mmu-mir-151, mmu-mir-5121, mmu-mir-704, mmu-mir-1249, mmu-mir-30c-1, mmu-mir-181d, mmu-mir-7008, mmu-mir-5113, mmu-mir-6407, mmu-mir-3091, mmu-mir-7016, mmu-mir-7647, mmu-mir-17, mmu-mir-6987, mmu-mir-6403, mmu-mir-3069, mmu-mir-8112, mmu-mir-3068, mmu-mir-1956, mmu-mir-5101, mmu-mir-678, mmu-mir-30d, mmu-mir-7031, mmu-mir-1931, mmu-mir-3061,
mmu-mir-6971, mmu-mir-1947, mmu-mir-199b, mmu-mir-429, mmu-mir-29c, mmu-mir-92a-1, mmu-mir-3082, mmu-mir-3084-1, mmu-mir-106b, mmu-mir-7082, mmu-mir-3113, mmu-mir-3066, mmu-mir-99b, mmu-mir-207, mmu-mir-6977, mmu-mir-15b, mmu-mir-3060, mmu-mir-6947, mmu-mir-693, mmu-mir-1938, mmu-mir-6946, mmu-mir-6907, mmu-mir-32, mmu-mir-7037, mmu-mir-320,
mmu-mir-3081, mmu-mir-148b, mmu-mir-7664, mmu-mir-93, mmu-mir-6898, mmu-mir-100, mmu-mir-7085, mmu-mir-423, mmu-mir-8092, mmu-mir-6993, mmu-mir-6371, mmu-mir-872, mmu-mir-7026, mmu-mir-7652, mmu-mir-6964, mmu-mir-7075, mmu-mir-103-1, mmu-let-7f-2, mmu-mir-6994, mmu-mir-6997, mmu-mir-6418, mmu-mir-200b, mmu-mir-719, mmu-mir-181c, mmu-mir-3572,
mmu-mir-7009, mmu-mir-1927, mmu-mir-6955, mmu-mir-3101, mmu-mir-3154, mmu-mir-7238, mmu-let-7d, mmu-mir-3112, mmu-mir-1951, mmu-mir-7019, mmu-mir-3474, mmu-mir-5124a, mmu-mir-8093, mmu-mir-6956, mmu-mir-6954, mmu-mir-5122, mmu-mir-6992, mmu-mir-22, mmu-mir-7661, mmu-mir-8094, mmu-mir-6975, mmu-mir-6967-1, mmu-mir-5618, mmu-mir-702, mmu-mir-6948,
mmu-mir-8106, mmu-mir-7067, mmu-mir-1893, mmu-mir-5130, mmu-mir-20a, mmu-mir-6958, mmu-mir-6912, mmu-mir-3077, mmu-mir-7670, mmu-mir-574, mmu-mir-30e, mmu-mir-7646, mmu-mir-350, mmu-mir-1958, mmu-mir-5710, mmu-mir-7039, mmu-mir-3084-2, mmu-mir-1306, mmu-mir-6928, mmu-mir-7219, mmu-mir-5114, mmu-mir-3098, mmu-mir-26b, mmu-mir-16-2, mmu-mir-6999,
mmu-mir-686, mmu-mir-6931, mmu-mir-6930, mmu-mir-345, mmu-mir-7654, mmu-mir-1964, mmu-mir-546, mmu-mir-7068, mmu-mir-6920, mmu-mir-6374, mmu-mir-6960, mmu-mir-7089, mmu-mir-5619, mmu-mir-1892, mmu-mir-7042, mmu-mir-6986, mmu-mir-9769, mmu-mir-3092, mmu-mir-1191a, mmu-mir-5133, mmu-mir-33, mmu-mir-7655, mmu-mir-6978, mmu-mir-6916, mmu-mir-6945,
mmu-mir-6345, mmu-mir-7677, mmu-mir-3062, mmu-mir-3102, mmu-mir-6967-2, mmu-mir-7225, mmu-mir-8097, mmu-mir-664, mmu-mir-877, mmu-mir-6399, mmu-mir-6929, mmu-mir-191, mmu-mir-8103, mmu-mir-339, mmu-mir-128-1, mmu-mir-1839, mmu-mir-5623, mmu-mir-3064, mmu-mir-1929, mmu-let-7g, mmu-mir-186, mmu-mir-3473e, mmu-mir-152, mmu-mir-7036a, mmu-mir-707,
mmu-mir-6998, mmu-mir-6984, mmu-mir-7087, mmu-mir-6359, mmu-mir-7060, mmu-mir-7668, mmu-mir-200a, mmu-mir-7021, mmu-mir-7046, mmu-mir-7115, mmu-mir-7069, mmu-mir-26a-2, mmu-mir-1981
